Organism: Homo sapiens
Source: miEAA, GO Annotations indirect mature

microRNAs (491):
hsa-let-7a-2-3p hsa-let-7a-5p hsa-let-7b-5p hsa-let-7c-3p hsa-let-7c-5p hsa-let-7d-5p hsa-let-7e-5p hsa-let-7f-5p hsa-let-7g-3p hsa-let-7g-5p hsa-let-7i-3p hsa-let-7i-5p hsa-miR-1-3p hsa-miR-100-3p hsa-miR-101-5p hsa-miR-103a-3p hsa-miR-107 hsa-miR-10b-5p hsa-miR-1202 hsa-miR-1207-5p hsa-miR-1229-3p hsa-miR-1237-3p hsa-miR-1238-3p hsa-miR-124-3p hsa-miR-1248
hsa-miR-1250-3p hsa-miR-1253 hsa-miR-125a-3p hsa-miR-126-5p hsa-miR-1262 hsa-miR-1266-3p hsa-miR-1275 hsa-miR-1277-5p hsa-miR-128-3p hsa-miR-1283 hsa-miR-1284 hsa-miR-129-5p hsa-miR-1293 hsa-miR-1294 hsa-miR-1297 hsa-miR-1299 hsa-miR-1304-5p hsa-miR-1343-3p hsa-miR-140-3p hsa-miR-142-3p hsa-miR-144-3p hsa-miR-146a-5p hsa-miR-149-5p hsa-miR-151a-5p hsa-miR-151b
hsa-miR-153-5p hsa-miR-155-5p hsa-miR-15a-5p hsa-miR-15b-5p hsa-miR-16-1-3p hsa-miR-16-2-3p hsa-miR-16-5p hsa-miR-17-3p hsa-miR-181a-5p hsa-miR-181d-3p hsa-miR-1827 hsa-miR-186-5p hsa-miR-1914-3p hsa-miR-1915-3p hsa-miR-192-5p hsa-miR-193b-3p hsa-miR-193b-5p hsa-miR-195-3p hsa-miR-195-5p hsa-miR-196a-5p hsa-miR-198 hsa-miR-19a-3p hsa-miR-19a-5p hsa-miR-19b-1-5p hsa-miR-19b-2-5p
hsa-miR-19b-3p hsa-miR-200b-3p hsa-miR-200c-3p hsa-miR-202-5p hsa-miR-203a-3p hsa-miR-204-5p hsa-miR-206 hsa-miR-208a-5p hsa-miR-208b-5p hsa-miR-20b-5p hsa-miR-21-5p hsa-miR-2116-5p hsa-miR-212-3p hsa-miR-212-5p hsa-miR-214-3p hsa-miR-215-5p hsa-miR-216a-3p hsa-miR-217-5p hsa-miR-22-3p hsa-miR-22-5p hsa-miR-221-5p hsa-miR-222-3p hsa-miR-2355-5p hsa-miR-24-3p hsa-miR-2467-3p
hsa-miR-2467-5p hsa-miR-25-3p hsa-miR-26a-1-3p hsa-miR-26a-2-3p hsa-miR-26a-5p hsa-miR-26b-5p hsa-miR-27a-3p hsa-miR-27b-3p hsa-miR-2861 hsa-miR-296-3p hsa-miR-299-5p hsa-miR-29a-3p hsa-miR-29b-2-5p hsa-miR-29b-3p hsa-miR-29c-3p hsa-miR-301a-3p hsa-miR-302b-5p hsa-miR-302d-5p hsa-miR-3064-5p hsa-miR-3065-3p hsa-miR-30c-5p hsa-miR-31-5p hsa-miR-3115 hsa-miR-3124-3p hsa-miR-3127-3p
hsa-miR-3128 hsa-miR-3149 hsa-miR-3150b-3p hsa-miR-3152-5p hsa-miR-3163 hsa-miR-3170 hsa-miR-3175 hsa-miR-3179 hsa-miR-3184-5p hsa-miR-3188 hsa-miR-3189-3p hsa-miR-3190-3p hsa-miR-3190-5p hsa-miR-3194-5p hsa-miR-3199 hsa-miR-3202 hsa-miR-320a-3p hsa-miR-320e hsa-miR-328-3p hsa-miR-335-5p hsa-miR-337-3p hsa-miR-340-3p hsa-miR-342-5p hsa-miR-346 hsa-miR-34a-5p
hsa-miR-3529-5p hsa-miR-3611 hsa-miR-3613-5p hsa-miR-3616-5p hsa-miR-3619-5p hsa-miR-362-5p hsa-miR-3622a-3p hsa-miR-3622b-3p hsa-miR-3622b-5p hsa-miR-363-5p hsa-miR-3650 hsa-miR-3652 hsa-miR-3660 hsa-miR-3661 hsa-miR-3667-3p hsa-miR-3668 hsa-miR-3671 hsa-miR-3672 hsa-miR-3674 hsa-miR-3679-3p hsa-miR-3680-3p hsa-miR-3681-3p hsa-miR-3684 hsa-miR-3692-3p hsa-miR-379-5p
hsa-miR-3926 hsa-miR-3927-3p hsa-miR-3972 hsa-miR-3975 hsa-miR-410-3p hsa-miR-423-3p hsa-miR-423-5p hsa-miR-424-5p hsa-miR-4261 hsa-miR-4264 hsa-miR-4271 hsa-miR-4272 hsa-miR-4280 hsa-miR-4282 hsa-miR-4287 hsa-miR-429 hsa-miR-4291 hsa-miR-4316 hsa-miR-4317 hsa-miR-4320 hsa-miR-4326 hsa-miR-4418 hsa-miR-4421 hsa-miR-4430 hsa-miR-4434
hsa-miR-4447 hsa-miR-4451 hsa-miR-4458 hsa-miR-4465 hsa-miR-4469 hsa-miR-4472 hsa-miR-4476 hsa-miR-4481 hsa-miR-4483 hsa-miR-4484 hsa-miR-4493 hsa-miR-4500 hsa-miR-4505 hsa-miR-450b-5p hsa-miR-4516 hsa-miR-4520-3p hsa-miR-4524a-3p hsa-miR-4524a-5p hsa-miR-4524b-5p hsa-miR-4525 hsa-miR-4526 hsa-miR-4531 hsa-miR-4535 hsa-miR-4536-5p hsa-miR-455-3p
hsa-miR-4638-3p hsa-miR-4642 hsa-miR-4650-3p hsa-miR-4651 hsa-miR-4652-5p hsa-miR-4655-5p hsa-miR-4664-5p hsa-miR-4665-5p hsa-miR-4668-3p hsa-miR-4672 hsa-miR-4677-5p hsa-miR-4682 hsa-miR-4684-5p hsa-miR-4685-3p hsa-miR-4699-5p hsa-miR-4701-3p hsa-miR-4703-3p hsa-miR-4713-5p hsa-miR-4716-3p hsa-miR-4722-5p hsa-miR-4723-5p hsa-miR-4725-3p hsa-miR-4726-3p hsa-miR-4745-5p hsa-miR-4747-5p
hsa-miR-4762-5p hsa-miR-4763-3p hsa-miR-4779 hsa-miR-4782-5p hsa-miR-4784 hsa-miR-4786-5p hsa-miR-4789-5p hsa-miR-4790-3p hsa-miR-4795-3p hsa-miR-4795-5p hsa-miR-4797-3p hsa-miR-4802-3p hsa-miR-4802-5p hsa-miR-483-3p hsa-miR-484 hsa-miR-485-5p hsa-miR-488-3p hsa-miR-491-5p hsa-miR-493-5p hsa-miR-494-3p hsa-miR-497-5p hsa-miR-498-5p hsa-miR-5000-5p hsa-miR-5009-3p hsa-miR-500a-3p
hsa-miR-500a-5p hsa-miR-500b-5p hsa-miR-5010-5p hsa-miR-5011-5p hsa-miR-503-5p hsa-miR-505-3p hsa-miR-507 hsa-miR-5087 hsa-miR-5089-5p hsa-miR-509-3-5p hsa-miR-509-5p hsa-miR-513a-5p hsa-miR-513b-3p hsa-miR-516a-3p hsa-miR-516b-3p hsa-miR-516b-5p hsa-miR-5193 hsa-miR-5194 hsa-miR-5196-5p hsa-miR-5197-3p hsa-miR-520d-5p hsa-miR-544b hsa-miR-548a-3p hsa-miR-548a-5p hsa-miR-548ab
hsa-miR-548ad-5p hsa-miR-548ae-3p hsa-miR-548ae-5p hsa-miR-548ah-3p hsa-miR-548aj-3p hsa-miR-548ak hsa-miR-548am-3p hsa-miR-548am-5p hsa-miR-548ao-5p hsa-miR-548ap-5p hsa-miR-548aq-3p hsa-miR-548aq-5p hsa-miR-548ar-3p hsa-miR-548ar-5p hsa-miR-548as-5p hsa-miR-548au-5p hsa-miR-548ax hsa-miR-548ay-5p hsa-miR-548az-3p hsa-miR-548b-5p hsa-miR-548bb-5p hsa-miR-548c-3p hsa-miR-548c-5p hsa-miR-548d-5p hsa-miR-548e-3p
hsa-miR-548f-3p hsa-miR-548h-5p hsa-miR-548i hsa-miR-548j-3p hsa-miR-548j-5p hsa-miR-548o-5p hsa-miR-548s hsa-miR-548w hsa-miR-548x-3p hsa-miR-548y hsa-miR-557 hsa-miR-5571-5p hsa-miR-5582-3p hsa-miR-5583-3p hsa-miR-5585-5p hsa-miR-559 hsa-miR-562 hsa-miR-5680 hsa-miR-5681a hsa-miR-5682 hsa-miR-569 hsa-miR-5690 hsa-miR-5692a hsa-miR-5697 hsa-miR-5698
hsa-miR-5699-3p hsa-miR-5700 hsa-miR-5701 hsa-miR-5703 hsa-miR-5706 hsa-miR-572 hsa-miR-573 hsa-miR-5787 hsa-miR-585-5p hsa-miR-586 hsa-miR-590-3p hsa-miR-605-3p hsa-miR-607 hsa-miR-6073 hsa-miR-6077 hsa-miR-608 hsa-miR-6126 hsa-miR-613 hsa-miR-6134 hsa-miR-615-3p hsa-miR-625-5p hsa-miR-629-3p hsa-miR-631 hsa-miR-646 hsa-miR-649
hsa-miR-6504-5p hsa-miR-6509-5p hsa-miR-6514-5p hsa-miR-670-3p hsa-miR-6719-3p hsa-miR-6721-5p hsa-miR-6730-3p hsa-miR-6730-5p hsa-miR-6731-5p hsa-miR-6734-3p hsa-miR-6734-5p hsa-miR-6735-3p hsa-miR-6736-5p hsa-miR-6737-5p hsa-miR-6738-5p hsa-miR-6741-5p hsa-miR-6742-3p hsa-miR-6742-5p hsa-miR-6745 hsa-miR-6747-5p hsa-miR-6748-3p hsa-miR-6748-5p hsa-miR-6756-3p hsa-miR-6756-5p hsa-miR-6757-3p
hsa-miR-6764-5p hsa-miR-6765-3p hsa-miR-6765-5p hsa-miR-6766-5p hsa-miR-6768-5p hsa-miR-6769a-5p hsa-miR-6769b-5p hsa-miR-6771-3p hsa-miR-6778-3p hsa-miR-6780a-3p hsa-miR-6780b-5p hsa-miR-6782-3p hsa-miR-6782-5p hsa-miR-6783-3p hsa-miR-6783-5p hsa-miR-6784-5p hsa-miR-6791-3p hsa-miR-6793-5p hsa-miR-6794-5p hsa-miR-6798-5p hsa-miR-6800-5p hsa-miR-6802-5p hsa-miR-6804-3p hsa-miR-6807-3p hsa-miR-6809-5p
hsa-miR-6811-3p hsa-miR-6812-5p hsa-miR-6818-5p hsa-miR-6819-5p hsa-miR-6822-3p hsa-miR-6827-3p hsa-miR-6829-3p hsa-miR-6831-5p hsa-miR-6833-5p hsa-miR-6836-3p hsa-miR-6838-5p hsa-miR-6842-3p hsa-miR-6844 hsa-miR-6849-3p hsa-miR-6852-5p hsa-miR-6853-3p hsa-miR-6855-5p hsa-miR-6863 hsa-miR-6864-3p hsa-miR-6867-3p hsa-miR-6867-5p hsa-miR-6868-3p hsa-miR-6870-5p hsa-miR-6871-3p hsa-miR-6871-5p
hsa-miR-6872-3p hsa-miR-6876-5p hsa-miR-6881-3p hsa-miR-6884-3p hsa-miR-6884-5p hsa-miR-6888-5p hsa-miR-7-5p hsa-miR-7109-3p hsa-miR-7111-3p hsa-miR-7111-5p hsa-miR-7113-3p hsa-miR-7114-5p hsa-miR-7155-5p hsa-miR-7162-3p hsa-miR-7162-5p hsa-miR-760 hsa-miR-761 hsa-miR-769-5p hsa-miR-7852-3p hsa-miR-8052 hsa-miR-8057 hsa-miR-8060 hsa-miR-8066 hsa-miR-8073 hsa-miR-8076
hsa-miR-8085 hsa-miR-873-5p hsa-miR-877-3p hsa-miR-877-5p hsa-miR-9-5p hsa-miR-922 hsa-miR-92a-2-5p hsa-miR-92a-3p hsa-miR-92b-3p hsa-miR-93-3p hsa-miR-939-3p hsa-miR-95-5p hsa-miR-9500 hsa-miR-96-5p hsa-miR-98-5p hsa-miR-99b-3p

microRNA set: RNA polymerase binding (GO:0070063)
